# Korean hemorrhagic fever

Organism: Homo sapiens
Source: Alliance of Genome Resources disease annotations
Evidence codes: IEA electronic annotation

A hemorrhagic fever with renal syndrome that results in infection located in kidney, has material basis in Hantaan virus, which is transmitted by the eurasian field mouse, Apodemus agrarius, or has material basis in Seoul virus, which is transmitted by norwegian rat, Rattus norvegicus. The infection has symptom headache, has symptom back pain, has symptom abdominal pain, has symptom fever, has symptom chills, has symptom nausea, has symptom blurred vision, has symptom flushing of the face, has symptom redness of the eyes, has symptom rash, has symptom low blood pressure, has symptom acute shock, has symptom vascular leakage, and has symptom acute kidney failure, which can cause severe fluid overload.

Associated genes (2):
- FOXP3 (forkhead box P3): marker via orthology, IEA based on Foxp3 (Rno)
- IL2RA (interleukin 2 receptor subunit alpha): implicated via orthology, IEA based on Il2ra (Rno)

Identifier: DOID:0050200
Parent terms: is a Hantavirus hemorrhagic fever with renal syndrome
